# protein tyrosine/threonine phosphatase activity

Organism: Dictyostelium discoideum
Source: Gene Ontology annotations
Aspect: molecular function
Evidence codes: IBA biological aspect of ancestor

Catalysis of the reactions: protein threonine phosphate + H2O = protein threonine + phosphate; and protein tyrosine phosphate + H2O = protein tyrosine + phosphate.

Genes annotated directly: enables, IBA (4):
DDB_G0273199, DDB_G0273729, DDB_G0285449, DDB_G0292880

Identifier: GO:0008330
Parent terms: is a phosphoprotein phosphatase activity
